Organism: Mus musculus
Source: Mouse Genome Informatics, Mammalian Phenotype annotations of single-gene genotypes

Genes whose perturbation gives this phenotype (31):
- Tet1 (tet methylcytosine dioxygenase 1): Tet1<tm1.1Gxu>/Tet1<tm1.1Gxu> PMID:33895792
- Tfrc (transferrin receptor): Tfrc<tm1Nca>/Tfrc<+> PMID:10192390
- Ltf (lactotransferrin): Ltf<tm1Omc>/Ltf<tm1Omc> PMID:12482971
- Exoc6 (exocyst complex component 6): Exoc6<hbd>/Exoc6<hbd> PMID:16289749
- Slc40a1 (solute carrier family 40 (iron-regulated transporter), member 1): Slc40a1<tm1.1Mmfe>/Slc40a1<tm1.1Mmfe> PMID:25100063; Slc40a1<tm1.1Mmfe>/Slc40a1<+> PMID:25100063
- Cp (ceruloplasmin): Cp<tm1Hrs>/Cp<tm1Hrs> PMID:10485908
- Nfe2l2 (nuclear factor, erythroid derived 2, like 2): Nfe2l2<tm1Mym>/Nfe2l2<tm1Mym> PMID:15265007
- Trf (transferrin): Trf<hpx>/Trf<hpx> PMID:3681112; Trf<hpx>/Trf<+> PMID:3681112
- Rasd1 (RAS, dexamethasone-induced 1): Rasd1<tm1.1Snyd>/Rasd1<tm1.1Snyd> PMID:23426685
- Picalm (phosphatidylinositol binding clathrin assembly protein): Picalm<tm1Towa>/Picalm<tm1Towa> PMID:22363754
- Aco1 (aconitase 1): Aco1<tm1Roua>/Aco1<tm1Roua> PMID:14726953
- Hfe (homeostatic iron regulator): Hfe<tm1.1Wsr>/Hfe<tm1.1Wsr> PMID:17264297; Hfe<tm1Gfn>/Hfe<tm1Gfn> PMID:10557317
- f: f/f PMID:7690622
- Fbxl5 (F-box and leucine-rich repeat protein 5): Fbxl5<Gt(OST386421)Lex>/Fbxl5<+> PMID:23135277
- Hmox1 (heme oxygenase 1): Hmox1<tm1Poss>/Hmox1<tm1Poss> PMID:9380735
- Ank1 (ankyrin 1, erythroid): Ank1<nb>/Ank1<nb>; Ank1<nb>/Ank1<nb> PMID:1391963
- Eif2ak1 (eukaryotic translation initiation factor 2 alpha kinase 1): Eif2ak1<tm1Jjch>/Eif2ak1<tm1Jjch> PMID:11726526
- Tmprss6 (transmembrane serine protease 6): Tmprss6<msk>/Tmprss6<msk> PMID:18451267; Tmprss6<tm1Dgen>/Tmprss6<tm1Dgen> PMID:23300183; Tmprss6<hem8>/Tmprss6<hem8> PMID:23300183; 1 more
- Fth1 (ferritin heavy polypeptide 1): Fth1<tm1Cbea>/Fth1<+> PMID:11468145
- Steap3 (STEAP family member 3): Steap3<tm1.1Mdf>/Steap3<tm1.1Mdf> PMID:16227996; Steap3<fred>/Steap3<fred> PMID:18955558
- Ndfip2 (Nedd4 family interacting protein 2): Ndfip2<tm1a(EUCOMM)Hmgu>/Ndfip2<tm1a(EUCOMM)Hmgu> PMID:27048792
- Heph (hephaestin): Heph<sla>/Y PMID:180329
- Tfr2 (transferrin receptor 2): Tfr2<tm1Slu>/Tfr2<tm1Slu> PMID:12134060; Tfr2<m1Btlr>/Tfr2<m1Btlr>
- Trp53 (transformation related protein 53): Trp53<tm1Tyj>/Trp53<tm1Tyj> PMID:28747430
- Gast (gastrin): Gast<tm1Lcs>/Gast<tm1Lcs> PMID:18755804
- Ndfip1 (Nedd4 family interacting protein 1): Ndfip1<tm1.1Sest>/Ndfip1<tm1.1Sest> PMID:24475238
- Fdxr (ferredoxin reductase): Fdxr<tm1Xch>/Fdxr<+> PMID:28747430
- Slc11a2 (solute carrier family 11 (proton-coupled divalent metal ion transporters), member 2): Slc11a2<mk>/Slc11a2<mk> PMID:15994289
- Atp4a (ATPase, H+/K+ exchanging, gastric, alpha polypeptide): Atp4a<m1Btlr>/Atp4a<m1Btlr> PMID:21976678
- Hjv (hemojuvelin BMP co-receptor): Hjv<tm1Nca>/Hjv<tm1Nca> PMID:16075059; Hjv<tm1Arbr>/Hjv<tm1Arbr> PMID:16075058; Hjv<tm1Nca>/Hjv<tm1Nca> PMID:21748766
- Ireb2 (iron responsive element binding protein 2): Ireb2<tm1Roua>/Ireb2<tm1Roua> PMID:14726953; Ireb2<tm1Mwh>/Ireb2<tm1Mwh> PMID:15956281; Ireb2<tm1.2Mwh>/Ireb2<tm1.2Mwh> PMID:16283625; 1 more

Further genes annotated to more specific terms (194):
Sema3f Hk1 Hpx Gprin1 Jmjd8 Slc25a28 Prkcz Ftl1 Anxa1 Exoc3l2 Wdr36 Prdx2 Rad1 Wdr27 Slc30a10 Nptn Kcne2 Prkag1 Clpp Nek9 Sptssb Hyal2 Pklr Slc38a10 Gmds
Krt9 Pdyn Cybrd1 Slc46a1 Mfsd2b Alas2 Spta1 Gt(ROSA)26Sor Plcz1 Bcs1l Tnip1 Dip2a Ap4m1 Gnao1 Neurl2 Zwilch F10 Trib1 Prrg2 Slc7a2 Hamp Nmnat3 Rhot2 Prkab1 Jak2
Fto Rln3 Faah Pepd 1700123O20Rik Ogfod1 Btbd9 Nek11 Cyb561 Hmox2 Parvb Rhd Pitx3 Cand2 Zfyve28 Nub1 Slc46a3 Cckbr Slc29a3 Sgsm1 Erfe Tppp Apbb1ip Cbs Tk1
Zfp69 Acsf3 Hbb-b1 Sptb Rps6kl1 Slc39a2 Fam217b Kcnn4 Pde10a Epg5 Ncf2 Foxp3 Adad1 Fancd2 Ube3c Spic Slc38a2 Umod Tcirg1 Cenpo Tm6sf2 Bmp6 Ttc7 Hexb Apoo
Fbxo11 Cblif Slc48a1 Dpp9 Bach2 Lrrk1 Grk6 Epo Man2a1 Tamm41 Bzw2 Cyth4 Tpo Rin3 Abca7 Fbxo7 Wdr45 Slc31a1 Rhbg Slc1a1 Myl4 Polr2h Hbs1l Sidt2 Gimap6
Smoc1 Odf1 Cyp19a1 Prom2 Uros Epb42 Ergic2 Fxn Hamp2 Ptprd Susd6 Ndufa1 Fnip2 Epb41 Hbb Chn1 Zfp36l3 Pcsk2 B2m Rap2b Tspan17 Itsn1 Nherf1 Lrp1b Rida
Faf1 Pkp4 Naaa Otp Ccnd2 Cyp7a1 Sst Agl Rhag Gpr146 Hp Gfap Gria1 Asxl1 Il10 Ltbp1 Klf1 Nr0b1 Ldlr Gata1 Cebpb Bhlhe40 Ctsa Ywhab Lepr
Glmp Tmed3 Fnip1 Bola2 Abcg8 Duoxa2 Abcb10 Ap2a2 Hnf4a Lonp1 Cmpk1 Zfp961 Mzb1 Trim56 Ipo11 Macroh2a2 Lcn2 Wee2 Add2

Phenotype: abnormal iron homeostasis
anomaly in the processes involved in the maintenance of an internal equilibrium of iron that normally is a cofactor in the heme of hemoglobin, myoglobin, transferrin, ferritin, and iron-containing porphyrins; it is an essential component of enzymes such as catalase, peroxidase, and various cytochromes
Identifier: MP:0005637
Parent terms: is a abnormal ion homeostasis; is a abnormal mineral homeostasis
Child terms with annotated genes: abnormal iron level (219)
